hyperekplexia 4
Danio rerio, Alliance of Genome Resources disease annotations

A hyperekplexia that is characterized by extreme hypertonia, stiff and rigid appearance and that has material basis in homozygous mutation in the ATAD1 gene on chromosome 10q23.

Identifier: DOID:0080581
Synonyms: ATAD1-related condition; HKPX4
Parent terms: is a autosomal recessive disease; is a hyperekplexia
Evidence codes: IEA electronic annotation

Associated genes (2):
- atad1a (ATPase family AAA domain containing 1a): implicated via orthology, IEA based on ATAD1 (Hsa)
- atad1b (ATPase family AAA domain containing 1b): implicated via orthology, IEA based on ATAD1 (Hsa)
